Organism: Homo sapiens
Source: Harmonizome dataset PFOCR Pathway Figure Associations 2023
Set type: pathway

Genes (15):
KLK6, CP, HLA-DPA1, LGALS3, C4A, CD74, CFP, STAT1, FOS, CTSS, HLA-DPB1, CFB, SERPINA3, B2M, EGR1

Gene set: PMC3040753__F3
Gene Expression Profiling of Vasoregression in the Retina–Involvement of Microglial Cells (Pathway Figure Optical Character Recognition, )
Study: PMC3040753
Link: https://pfocr.wikipathways.org/figures/PMC3040753__F3.html
